ribonucleoside triphosphate catabolic process
Caenorhabditis elegans, Gene Ontology annotations

The chemical reactions and pathways resulting in the breakdown of a ribonucleoside triphosphate, a compound consisting of a nucleobase linked to a ribose sugar esterified with triphosphate on the sugar.

Identifier: GO:0009203
Synonyms: ribonucleoside triphosphate breakdown; ribonucleoside triphosphate catabolism; ribonucleoside triphosphate degradation
Parent terms: is a nucleoside phosphate catabolic process
Aspect: biological process
Evidence codes: IBA biological aspect of ancestor

Genes annotated directly (2):
- ntp-1 (Nucleoside-triphosphatase ntp-1): involved in, IBA
- mig-23 (Nucleoside-diphosphatase mig-23): involved in, IBA
